# RNA methyltransferase activity

Organism: Canis lupus familiaris
Source: Gene Ontology annotations
Aspect: molecular function
Evidence codes: IBA biological aspect of ancestor; IEA electronic annotation

Catalysis of the transfer of a methyl group from a donor to a nucleoside residue in an RNA molecule.

Genes annotated directly (4):
- BCDIN3D (BCDIN3 domain containing RNA methyltransferase): enables, IBA; IEA
- HENMT1 (HEN methyltransferase 1): enables, IEA; IBA
- MEPCE (methylphosphate capping enzyme): enables, IBA; IEA
- METTL4 (methyltransferase 4, N6-adenosine): enables, IBA; IEA

Genes annotated directly: enables, IEA (20):
- CMTR1 (cap methyltransferase 1)
- LOC100684019 (tRNA N(3)-methylcytidine methyltransferase METTL6-like)
- NSUN3 (NOP2/Sun RNA methyltransferase 3)
- THUMPD3 (THUMP domain 3 tRNA guanosine methyltransferase)
- CMTR2 (cap methyltransferase 2)
- FTSJ1 (FtsJ RNA 2'-O-methyltransferase 1)
- METTL2A (methyltransferase 2A, tRNA N3-cytidine)
- NOP2 (NOP2 nucleolar protein)
- MRM3 (mitochondrial rRNA methyltransferase 3)
- TRMT2A (tRNA methyltransferase 2 homolog A)
- METTL8 (methyltransferase 8, tRNA N3-cytidine)
- TARBP1 (tRNA guanosine 2 -O-methyltransferase TARBP1)
- FTSJ3 (FtsJ RNA 2'-O-methyltransferase 3)
- NSUN6 (NOP2/Sun RNA methyltransferase 6)
- MRM2 (mitochondrial rRNA methyltransferase 2)
- TMT1A (thiol methyltransferase 1A)
- MRM1 (mitochondrial rRNA methyltransferase 1)
- NSUN2 (NOP2/Sun RNA methyltransferase 2)
- NSUN5 (NOP2/Sun RNA methyltransferase 5)
- METTL3 (methyltransferase 3, N6-adenosine-methyltransferase complex catalytic subunit)

Further genes annotated to more specific terms (38):
- A0A8I3NFT6
- A0A8I3PGD2
- A0A8I3PNT1
- ALG9 (ALG9 alpha-1,2-mannosyltransferase)
- ALKBH8 (alkB homolog 8, tRNA methyltransferase)
- BUD23 (BUD23 rRNA methyltransferase and ribosome maturation factor)
- DIMT1 (DIM1 rRNA methyltransferase and ribosome maturation factor)
- EMG1 (EMG1 N1-specific pseudouridine methyltransferase)
- FBL (fibrillarin)
- FBLL1 (fibrillarin like rRNA 2'-O-methyltransferase 1)
- HPD (4-hydroxyphenylpyruvate dioxygenase)
- LOC478072 (probable dimethyladenosine transferase)
- METTL1 (methyltransferase 1, tRNA methylguanosine)
- METTL14 (methyltransferase 14, N6-adenosine-methyltransferase non-catalytic subunit)
- METTL15 (methyltransferase like 15)
- METTL16 (methyltransferase 16, RNA N6-adenosine)
- METTL25B (methyltransferase like 25B)
- METTL5 (methyltransferase 5, N6-adenosine)
- PCIF1 (phosphorylated CTD interacting factor 1)
- RNMT (RNA guanine-7 methyltransferase)
- RRP8 (ribosomal RNA processing 8)
- TFB1M (transcription factor B1, mitochondrial)
- TFB2M (transcription factor B2, mitochondrial)
- TGS1 (trimethylguanosine synthase 1)
- THUMPD2 (THUMP domain containing 2)
- TRDMT1 (tRNA aspartic acid methyltransferase 1)
- TRMT1 (tRNA methyltransferase 1)
- TRMT10A (tRNA methyltransferase 10A)
- TRMT10B (tRNA methyltransferase 10B)
- TRMT10C (tRNA methyltransferase 10C, mitochondrial RNase P subunit)
- TRMT11 (tRNA methyltransferase 11 homolog)
- TRMT13 (tRNA methyltransferase 13 homolog)
- TRMT1L (tRNA methyltransferase 1 like)
- TRMT44 (tRNA methyltransferase 44 homolog)
- TRMT5 (tRNA methyltransferase 5)
- TRMT61A (tRNA methyltransferase 61A)
- TRMT9B (tRNA methyltransferase 9B (putative))
- ZCCHC4 (zinc finger CCHC-type containing 4)

Identifier: GO:0008173
Parent terms: is a methyltransferase activity; is a catalytic activity, acting on RNA
Child terms with annotated genes: methyltransferase cap1 activity (2); mRNA methyltransferase activity (11); tRNA methyltransferase activity (26); rRNA methyltransferase activity (22); RNA 2'-O-methyltransferase activity (7); RNA cap trimethylguanosine synthase activity (1); snRNA methyltransferase activity (2); methyltransferase cap2 activity (1); RNA 5'-gamma-phosphate methyltransferase activity (1)
